Organism: Homo sapiens
Source: Probes & Drugs

Targets (13):
- LCK (LCK proto-oncogene, Src family tyrosine kinase): inhibitor; biochemical pActivity 6.74
- EPHA7 (EPH receptor A7): inhibitor; biochemical pActivity 6.7
- NTRK3 (neurotrophic receptor tyrosine kinase 3): inhibitor; biochemical pActivity 8.03
- DDR2 (discoidin domain receptor tyrosine kinase 2): inhibitor; biochemical pActivity 7.9
- DDR1 (discoidin domain receptor tyrosine kinase 1): inhibitor; biochemical pActivity 8.06
- ABL1 (ABL proto-oncogene 1, non-receptor tyrosine kinase): inhibitor; biochemical pActivity 6.31
- NTRK2 (neurotrophic receptor tyrosine kinase 2): inhibitor; biochemical pActivity 7.96
- EPHA2 (EPH receptor A2): inhibitor; biochemical pActivity 6.59
- STK10 (serine/threonine kinase 10): inhibitor; biochemical pActivity 8.0
- TEK (TEK receptor tyrosine kinase): inhibitor; biochemical pActivity 6.43
- NTRK1 (neurotrophic receptor tyrosine kinase 1): inhibitor; biochemical pActivity 7.0
- EPHA8 (EPH receptor A8): inhibitor; biochemical pActivity 7.1
- EPHB2 (EPH receptor B2): inhibitor; biochemical pActivity 6.59

Compound: DDR1/2 inhibitor 5n
